Organism: Homo sapiens
Source: DisGeNET, all sources
Class: Finding

Score 0.3 or more (1):
BCHE

Score 0.1 to 0.3 (20):
ASAH1, KCNC1, MYBPC1, SMN1, SMN2, TBCD, TSPYL1, UBA1, VCP, AIFM1, KMT2B, OPTN, NOP56, AGTPBP1, EXOSC3, KCNK9, ADPRS, SLC52A2, SH3TC2, SLC52A3

Disease: Fasciculation, Tongue
UMLS: C0239548
